# negative regulation of catabolic process (GO:0009895)

Organism: Homo sapiens
Source: miEAA, GO Annotations indirect mature

microRNAs (16):
- hsa-miR-1229-3p
- hsa-miR-192-3p
- hsa-miR-19a-3p
- hsa-miR-19b-3p
- hsa-miR-216b-3p
- hsa-miR-26b-5p
- hsa-miR-298
- hsa-miR-3529-3p
- hsa-miR-3646
- hsa-miR-4480
- hsa-miR-507
- hsa-miR-557
- hsa-miR-603
- hsa-miR-615-3p
- hsa-miR-8064
- hsa-miR-877-3p
